Organism: Mus musculus
Source: miEAA, GO Annotations indirect mature

microRNAs (12):
mmu-miR-204-5p, mmu-miR-199a-5p, mmu-miR-9-5p, mmu-miR-22-3p, mmu-miR-138-5p, mmu-miR-146b-5p, mmu-miR-200a-3p, mmu-miR-29b-3p, mmu-miR-34a-5p, mmu-miR-7b-5p, mmu-miR-195a-5p, mmu-miR-217-5p

microRNA set: regulation of lipid storage (GO:0010883)
